Organism: Homo sapiens
Source: DisGeNET, all sources
Class: Disease or Syndrome

Score below 0.1, mostly text-mined (12):
- ALB (albumin)
- APOC3 (apolipoprotein C3)
- APOE (apolipoprotein E)
- AR (androgen receptor)
- CD36 (CD36 molecule (CD36 blood group))
- CRP (C-reactive protein)
- GH1 (growth hormone 1)
- GPT (glutamic--pyruvic transaminase)
- OLR1 (oxidized low density lipoprotein receptor 1)
- RBP4 (retinol binding protein 4)
- RYR3 (ryanodine receptor 3)
- RETN (resistin)

Disease: Fat redistribution
UMLS: C0856151
